# positive regulation of focal adhesion assembly

Organism: Homo sapiens
Source: miEAA, miRPathDB GO Biological process mature

microRNAs (11):
hsa-miR-29a-3p hsa-miR-206 hsa-miR-27a-5p hsa-miR-199a-3p hsa-miR-126-3p hsa-miR-146a-5p hsa-miR-296-5p hsa-miR-124-3p hsa-miR-145-5p hsa-miR-31-5p hsa-miR-29c-3p
